Gene set: osteodystrophy
Species: Homo sapiens
Database: Harmonizome dataset GeneRIF Biological Term Annotations
Set type: biological term
Association: gene-biological term associations from literature-supported statements describing functions of genes
Measurement: association by literature curation

Genes (14):
ACP5, ADAM17, ALPL, BGLAP, GNAS, GRB10, H19, IGF1, IGF2, IL6, SNURF, TNF, TNFRSF11B, TNFSF11
